# abnormal bile duct morphology

Organism: Mus musculus
Source: Mouse Genome Informatics, Mammalian Phenotype annotations of single-gene genotypes

any structural anomaly of the channels that secrete bile from the liver to the gall bladder and intestines

Genes whose perturbation gives this phenotype (24):
- Cyp2c70 (cytochrome P450, family 2, subfamily c, polypeptide 70): Cyp2c70<em1Utr>/Cyp2c70<em1Utr> PMID:31645370
- Abcb4 (ATP-binding cassette, sub-family B member 4): Abcb4<tm1Bor>/Abcb4<tm1Bor> PMID:8106172; Abcb4<tm1Bor>/Abcb4<tm1Bor> PMID:14752830
- Cbx6 (chromobox 6): Cbx6<tm1a(EUCOMM)Wtsi>/Cbx6<tm1a(EUCOMM)Wtsi>
- Ehbp1l1 (EH domain binding protein 1-like 1): Ehbp1l1<tm1a(EUCOMM)Wtsi>/Ehbp1l1<tm1a(EUCOMM)Wtsi>
- Mks1 (MKS transition zone complex subunit 1): Mks1<krc>/Mks1<krc> PMID:19776033
- Psph (phosphoserine phosphatase): Psph<tm1a(EUCOMM)Hmgu>/Psph<tm1a(EUCOMM)Hmgu>
- Arl3 (ADP-ribosylation factor-like 3): Arl3<Gt(OST263303)Lex>/Arl3<Gt(OST263303)Lex> PMID:16565502
- Ncf1 (neutrophil cytosolic factor 1): Ncf1<tm1Hbd>/Ncf1<tm1Hbd> PMID:11733538
- Celf4 (CUGBP, Elav-like family member 4): Celf4<tm1a(EUCOMM)Wtsi>/Celf4<tm1a(EUCOMM)Wtsi>
- Anks6 (ankyrin repeat and sterile alpha motif domain containing 6): Anks6<tm1d(KOMP)Wtsi>/Anks6<tm1d(KOMP)Wtsi> PMID:32886109
- Map3k14 (mitogen-activated protein kinase kinase kinase 14): Map3k14<aly>/Map3k14<aly> PMID:9620319
- Ift88 (intraflagellar transport 88): Ift88<Tg737Rpw>/Ift88<Tg737Rpw> PMID:8191288; Ift88<Tg737Rpw>/Ift88<Tg737Rpw> PMID:11773599; Ift88<Tg737Rpw>/Ift88<Tg737Rpw> PMID:10804177; 1 more
- Bicc1 (BicC family RNA binding protein 1): Bicc1<jcpk>/Bicc1<jcpk> PMID:8887273; Bicc1<jcpk>/Bicc1<jcpk-bpk> PMID:8887273
- Ndfip1 (Nedd4 family interacting protein 1): Ndfip1<Gt(RRD002)Byg>/Ndfip1<Gt(RRD002)Byg> PMID:17137798
- Rtn4rl1 (reticulon 4 receptor-like 1): Rtn4rl1<Gt(OST188035)Lex>/Rtn4rl1<Gt(OST188035)Lex>
- Cftr (CF transmembrane conductance regulator): Cftr<tm3Hgu>/Cftr<tm3Hgu> PMID:8605891
- Xpnpep1 (X-prolyl aminopeptidase (aminopeptidase P) 1, soluble): Xpnpep1<tm1a(KOMP)Wtsi>/Xpnpep1<tm1a(KOMP)Wtsi>
- Tent5c (terminal nucleotidyltransferase 5C): Tent5c<tm1b(KOMP)Wtsi>/Tent5c<tm1b(KOMP)Wtsi>
- Pkd1 (polycystin 1, transient receptor potential channel interacting): Pkd1<tm1Jzh>/Pkd1<+> PMID:9988265
- Relb (Relb proto-oncogene, NFKB subunit): Relb<tm1Brv>/Relb<tm1Brv> PMID:7834753
- Cys1 (cystin 1): Cys1<cpk>/Cys1<cpk> PMID:4032601
- Jag1 (jagged 1): Jag1<Ndr>/Jag1<Ndr> PMID:29162437
- Hes1 (hes family bHLH transcription factor 1): Hes1<tm1Fgu>/Hes1<tm1Fgu> PMID:19619492
- Pkhd1 (polycystic kidney and hepatic disease 1): Pkhd1<tm1Rbu>/Pkhd1<tm1Rbu> PMID:15830394

Further genes annotated to more specific terms (38):
Acox2 Actn4 Akt1 Auts2 B9d1 Capza2 Cdk5rap3 Chd2 Coro1c Cyp11a1 Dennd1a Dzip1l Foxm1 Gas2l2 Gpbar1 Jun Lztfl1 Morc2a Mybphl Notch2 Onecut1 Onecut2 Pdx1 Pex1 Pkd2
Pth1r Rala Rpgrip1l Sav1 Sh3pxd2a Shh Sox17 Syt1 Thbs1 Tnip1 Traf6 Trappc9 Zmynd11

Identifier: MP:0002928
Parent terms: is a abnormal gland morphology; is a abnormal biliary tract morphology
Child terms with annotated genes: abnormal bile duct development (15); dilated bile duct (15); bile duct proliferation (7); biliary cyst (11); bile duct hyperplasia (7); abnormal intrahepatic bile duct morphology (4); abnormal extrahepatic bile duct morphology (14); abnormal hepatic duct morphology (1); abnormal cholangiocyte morphology (6); abnormal bile duct epithelium morphology (3); biliary atresia (1)
